# AT1G19000 (part 4 of 4)

Organism: Arabidopsis thaliana
Source: AGRIS AtRegNet

DAP-seq targets, PMID 27203113, continued:
TSF, AT2G31670, AT5G45520, AT1G21000, ftsh3, AT3G28157, AT1G66650, AT5G44440, AT2G38600, FUT12, AT1G65875, HSC70-1, AT1G27290, AT5G52355, AT2G12475, AT3G30281, CIPK5, AT2G14595, AT1G08340, AT5G07790, PIN1, AT3G47550, AT4G08076, RR23, ADF9,
AT3G46360, MLS, AT1G77060, DEAR2, AT4G36925, AT2G17160, AT5G30406, AT1G03610, J11, AT1G68490, AT4G20810, LUT2, AT1G67020, AT1G08800, ACA11, AT1G51330, PID2, AT3G22240, LINC4, ARF14, ALY3, AT4G08130, AT1G10000, SUVH7, FT1,
UPL5, NF-YA7, AT4G19610, HAF2, PAP3, AT3G48209, AT5G34770, EMB3113, AT5G16010, AT4G11375, AT5G25320, AT1G52090, AT1G42703, AT5G56240, AT5G39200, BETAG4, AT3G26539, AT4G21445, BEL1, AT5G41580, FES1, 5PTase12, AT1G75230, CRK15, AT5G49448,
MIR776, EMB2763, AT1G21500, AT4G06493, AKR2B, AT5G50115, AT4G33945, HINT3, HXK2, AT3G44006, AT5G66710, AT1G22110, AT3G18840, AT4G06638, RAV1, AT1G74510, SNRK2.1, GSTU23, AT3G46345, ABCA7, AT3G58035, AT5G03100, AT4G01895, ACR4, AT1G33670,
AT3G29120, CIPK9, AT2G15560, AT1G62520, ABCD2, AT5G27845, GLX2-4, AT3G04150, AT3G14100, AT4G11911, YAO, AT4G00910, MLO9, AT1G36530, AT5G08440, TOE2, AT1G33870, HSFB3, AT5G31668, CDPK2, AT1G02740, AT2G29930, AT3G50755, AT1G63660, AT3G28350,
AT3G43170, AT3G11160, AT3G58910, QRT2, UGT76B1, AT4G01328, scpl10, BAM1, AT4G25070, SULTR3;5, AT2G05040, AT3G60670, AT1G21695, NF-YB3, AT2G28150, TUA3, SOBIR1, CRC, AT5G55060, AT1G01230, EIF3C, AT3G43900, AT2G13851, BCCP2, AT3G62060,
AT2G41380, AT3G43450, AT4G08275, AT3G44670, AT4G04140, AT5G62065, AT5G09430, AT3G05950, AT5G19750, TTN1, AT2G24530, WR3, AT2G13530, AT3G61389, AT3G26561, AT1G69485, AGL41, AT5G20840, AT4G36590, AT1G30925, TPS13, AT1G32970, AT1G43980, RLP38, AT4G21020,
AT1G49032, AMP1, AT2G12650, AT2G11462, AT5G64910, AT5G40880, PIL6, BRCA1, PR-1-LIKE, AGP24, AT2G42520, AT1G49450, MIR156h, AT2G06902, AT1G32090, AT3G20705, ROT3, ADT6, AT1G11100, AT5G50012, AT1G36380, AT3G50730, AT2G40510, AT3G60647, AT1G29640,
PKT4, AT4G10700, RPL24A, NUDX15, ATRER1C1, ABCG40, PUM15, AT2G13705, NACA2, AT1G43387, AT2G13542, AT2G34670, ATS2, AT5G23405, AT2G02103, TOC1, AT3G62570, AT5G59050, AT1G71200, AT1G27990, ALA3, LUH, ATB' DELTA, AT2G03920, VPS41,
BS1, AT1G14340, AT4G08370, AT3G50850, GSL09, AT2G02690, AT4G09584, AT5G59230, AT5G45510, AT3G42886, ATR2, XRN2, AUF2, AT1G61590, EGL3, AT1G43845, HCF164, MOS7, B73, AT4G29930, AT4G01930, AT4G19590, AT4G06668, SUC2, AT2G31850,
SHM7, AT2G07330, LSM1A, AT5G48240, HSFA6A, AT1G34080, AT4G17930, FRU, AtPOT1b, AT3G25470, AT3G60930, AT5G42320, AT2G07540, XXT5, AT1G53610, BNQ3, AT3G49310, AT4G13100, AT3G19240, AT2G36600, CBF2, AT4G17100, AT2G14390, AGT3, AT4G18375,
AT2G19090, AT4G09920, RFR1, KUP5, AT2G46170, AT4G06748, OSM34, AT5G18980, NDA2, AT5G57345, AT5G45990, AT3G28040, YUC10, AT5G28240, AT5G19315, AGL72, AT2G04280, SRP2, AT3G01560, AT2G04580, AT5G56850, CAO, AT3G26747, AT4G33660, MED8,
AT3G18680, AT1G65920, SIP2, HB34, AT5G48790, AT1G63640, MAN2, AT4G23950, EMB2001, AT3G60790, AT4G24970, AT4G29890, CM3, MYB51, AT1G32710, PUM6, AT3G48070, NUDT5, AT1G45163, AT5G27967, PRAF1, AT5G61590, AT4G35725, AT1G42700, AT2G43255,
AMY3, AT1G47860, MAP70-1, EXT-like, AT2G30230, AT1G13605, TDT, BRI1, AT2G11720, AT2G36724, AT3G16851, AT5G44080, AT3G03790, sks17, AT3G02790, EFS, PHYLLO, AT1G61760, cwINV4, AT4G06558, ADG1, CLE2, AT1G33510, EXO70E1, AT1G05770,
AT4G18820, AT2G44420, AT5G67340, SLO2, MYB72, AT1G24250, AT1G73210, CJD1, AT1G79520, RGF6, HOL1, AT4G08949, AT5G34848, AT5G42670, GPAT4, emb2394, AT5G04960, SPK1, EBS3, AT1G48090, SHN1, AT5G57510, GCS1, AT2G28426, MKK5,
RAN4, AT4G35670, AT2G19400, AT2G24750, AT1G27580, PIF4, AT3G44000, AT2G06830, MAF1, SFC, ICL, AT1G04280, GSTF5, AT4G32765, AT5G46030, AT5G64420, CPK14, PIP2;4, AT1G10490, PYRD, AT2G13060, AT5G62820, AT2G06400, A/N-InvC, AT2G25590,
CLE16, DEG5, CDKE;1, MIR869, FIP1, AT4G06530, LBD26, ATPI4K ALPHA, AT5G62970, GTE7, ZW2, AT5G04070, GolS5, AT4G31050, AT5G57500, PTAC13, AT5G45620, WRKY46, AT2G11660, ABCA8, AT2G19420, AT4G03165, SOUL-1, PLDP1, AT1G33970,
AT3G01015, AT2G06230, AT1G12070, ATPD, AT5G37360, AT4G13130, AT1G21920, AT5G07685, AT4G14270, AT1G27000, AT2G34460, YUC6, AT3G30410, GalAK, AT5G27730, ASA2, AT1G27213, AT3G17130, ZFP8, SNOR30, AT3G07273, AT2G28490, AT2G38510, AT1G30890, AT3G23760,
dNK, AT3G62580, UBP27, AT5G05190, AT1G76880, AT1G63410, AT3G48510, ORC5, AT1G49220, CLPB2, ARK2, AT5G43310, AT4G23364, AT2G46910, GA2, AT4G27720, AT3G17580, AT2G12910, AT5G34828, AT5G23870, AT1G61860, AT3G29075, AT1G17665, SZF1, AT2G25605,
EMB2261, AT2G43870, AT2G05960, AT4G15765, AT4G36860, MYB37, AT3G04350, AT4G39690, AT1G05291, AT1G53060, AT5G42420, AT5G65166, AT1G19740, AT5G15870, AT3G19880, AT2G12340, G-TMT, AT1G72180, AT1G50930, RPN1B, OPT4, ENT4, AT1G80870, AT5G28469, AT3G16220,
PID, DET1, XIG, MES13, TAF11, AT3G13350, CAD9, AT4G27850, AT5G28935, GLU2, AT1G80470, UBC8, AT4G05591, HAI3, AT1G55220, MSH5, AT2G25964, AT1G34160, FLS2, AT4G13060, AT1G36250, AT3G46960, ALA1, AT4G33780, MGD2,
AT3G29792, AT3G43430, AT2G23520, AT1G01073, ATG8F, ARA-2, AT3G13120, ATL3, CP12-2, STP9, AT4G38490, EB1a, AT3G29820, AT3G30859, SRS3, RGS1, AT3G59480, AT1G42440, AT2G03955, AT1G04390, NAC057, AT1G67328, AT2G37780, AT3G14910, SCRL5,
UBC13, MIR825, HCF136, ATSIK, ABCF2, AT1G75510, PAO1, AT3G02645, RS31, AT5G11416, TBL9, AT2G10234, AT2G28053, AT1G56150, LEA, MYB39, SAG21, AT5G15400, AT4G05584, ABCC13, EXPA23, AT5G41390, AT5G39533, AT4G07945, AT1G24010,
AT3G26782, AT4G04580, DEG9, RMA1, AT4G04990, AT1G22490, AT4G27300, AT3G13800, AT5G43105, AT1G29952, EDA12, AT3G29032, PRE1, AT5G28605, AT5G28500, AT2G27375, RPS19, AT3G29240, AT1G30540, AT1G50659, AT5G49990, AT1G33813, AT3G32475, AT2G21350, PRA1.B5,
AT2G07400, NBR1, AAC1, AT3G51070, AT3G55720, AT1G47400, AT1G34380, AT2G16367, AT4G06710, PHF1, CBL7, AT4G15630, AT1G67400, AT2G10940, AT5G44005, AT4G14490, ABCI18, AT1G04090, AT4G33110, AT3G47210, AT5G44417, PRS3, AT1G47390, RTFL1, AT5G16220,
MYB119, AT3G12020, AT1G13190, EMB1241, AT3G26100, LTO1, CYP77A6, AT1G35150, AT3G43826, AT2G44710, AT1G67120, NTT, AT5G03880, AT1G47950, AT1G35375, MSS3, AT4G26485, CESA2, AT4G31310, AT3G28715, AT4G22960, RR24, AT1G51900, MIR396a, AT1G70590,
CCR1, AT5G16650, AT3G30843, CORI3, AT1G09710, NAI2, CFM2, AT2G45670, AT1G34770, LEP, AT4G33760, AT1G23750, AT5G64590, FAD8, TUA4, AT2G48075, AGP10, LpxK, AT5G42460, AT5G61560, AT1G19720, AT4G19220, AT1G23600, TCP24, EIF2,
MIR862, SNF7.2, BGAL5, AT1G17930, AT3G57310, AT2G04540, AT3G29788, AT2G05910, AT2G37035, AT1G27520, SNOR105, AT1G42530, AT1G23050, BZO2H3, AT1G04770, NRT1.7, YSL2, AT5G65950, AT1G10610, AT4G09830, AT2G39410, IBR5, AT3G27550, CYP79B3, AT5G16680,
AT4G07810, POK2, AT1G70160, AT4G20320, IQD25, AT1G49460, AT4G08945, UBC23, AT5G49580, AT5G26640, AT2G06555, PP2-A11, AT3G49070, AT3G33081, EMB2753, AT1G77660, RRA3, HD2C, AT2G42470, PAC, EMB2813, CYCD4;2, AT3G33136, AT5G46070, AT3G32387,
AT4G28230, AT1G78780, AT3G30805, GLY3, AT4G26670, AT5G35800, AT5G23970, AT3G12587, PLR1, RH39, SERK2, RBCS2B, AT5G17570, MYB85, AT3G17570, OSB3, ACS8, AT3G14170, AT4G12010, AO4, PXN, AT3G62940, WRKY51, KUP10, AT3G30214,
MPK9, AAO2, CUC3, ERF3, AT5G28468, AT1G41850, TIM13, AT4G38690, AIF1, AT2G05720, AT3G51340, AT1G43630, NLP7, CRU3, PEN3, AT1G32172, ENOC, SWEET8, AT3G08840, AT1G17400, AT5G09850, SEC5A, AT2G04490, AT2G01023, AT1G35181,
AT2G07070, AT4G35380, IMS2, AT3G22450, HB-8, AT3G07274, AT5G38850, AT1G36960, AT4G26710, AT3G21465, VCL1, AT2G31370, AT5G48320, ATHM2, AT4G08267, PERK10, TBL33, AT4G37380, GLR2.6, PRMT4A, IGMT5, ABCG43, AT5G02050, AT2G29660, AT5G61280,
TMKL1, AT1G07400, AT3G56580, AT3G07670, AT2G37700, AT4G28940, AT5G16410, AIR3, OSB1, AT1G63580, AT3G59660, WRKY70, AT5G56990, AT5G27490, XT2, AT5G26345, emb1138, SOS3, MIR447a, AT5G59790, AT4G14730, AT2G27950, AT4G03775, AT3G15410, PPa4,
AT1G01890, AT5G12900, MIR164c, CHR11, PCME, SKdZeta, AT4G13970, AT5G45973, AT5G45095, MIR418, AT3G08960, AT3G26000, AT3G52210, AT5G35240, AT3G32060, PHT1;9, AT3G10930, BRCC36B, AT1G14730, AT1G21560, AT1G80930, AT1G04910, HINT 2, AT1G16830, AT2G39530,
AT2G14950, AT5G44770, LP1, PUCHI, AT5G17960, AT3G52830, PCR1, AT3G04230, AT1G01115, AT3G01810, AT4G11000, AT5G24050, IRX9-L, MEF19, AT1G53860, AT5G28060, AT3G29010, NAP1;3, AT1G27410, AT5G59100, AT2G16710, AT1G17200, AT5G16900, SUVR4, AT5G41800,
AT5G27800, AT3G33130, AT5G07870, AT4G29090, BRIZ1, AT1G71865, AT5G43415, AT3G43303, AT1G56050, AT3G27327, AT3G60990, MYB7, LCR42, TPK1, GR-RBP2, AT2G47020, PHR1, VGDH2, AT3G50123, CUL1, AT4G33700, SHA1, EXPA15, SNRK2.5, GTE2,
HEXO3, AT5G18330, LHCB3, AT5G56100, AT5G64343, PIRL5, AT1G54380, AT4G32915, AT5G22120, CBL9, BCA6, AT1G11920, E2F3, IRX12, AT2G25890, AT2G07660, MCM3, FTSH12, NAS3, AT2G13274, AT1G26815, AT5G19340, AT2G38995, AT5G48385, AT5G49790,
AT2G36500, GDH1, AT1G76185, AT1G76870, AT2G17787, AVA-P2, AT3G27210, AT1G75650, AT5G54010, AT4G14135, AT2G11440, AT3G06070, AT1G77770, AT5G58330, AT3G05150, PAP17, AT3G50337, MYB33, AT1G65720, RWA4, AT3G13900, AT1G53250, AT4G11990, PAH2, AT3G44610,
AT2G10256, AT3G12930, AT2G15780, ARP6, AT1G02952, BGLU17, AT3G60450, FRS5, RALFL12, AT4G05475, AT5G34833, AT4G05250, AT4G10800, AT4G25690, TBL26, AT1G53163, AT1G05450, AT1G11660, AT3G28865, TGG2, LigB, AT1G35143, AT1G69526, AT4G15740, AT1G47650,
AT2G15029, AT3G26855, AT1G09250, RCAR1, AT5G50460, AT4G07915, AT4G19410, AT2G38410, AT5G28287, CYP98A3, WAVE2, ROP2, AT4G10950, AT5G43660, AT3G30330, AT1G28100, MLO15, AT4G27890, AT1G18990, AT3G46500, AT2G16586, AT2G39170, DIM1B, AL2, AT2G24110,
AT2G24140, ABCC11, AT2G29654, AT1G05805, AT1G20790, AT3G53040, AT5G03350, AT1G56230, AT2G05330, AT2G16510, AT4G20080, MIR833a, AT4G13860, CLE3, AT4G12000, AT3G59390, AGO1, AT1G50190, AT2G18490, GolS10, AT2G36916, PP2A, MYC4, AT2G46192, AT3G43433,
AT3G52680, AT2G21640, AT1G43310, AT1G75970, AT3G18430, BBX15, AT1G35900, AT4G08056, ALDH3F1, AT1G61667, FUM1, RR16, AT3G53990, ABCC14, AT1G17410, AIM1, AT3G60610, AT3G58830, HTA2, FIM1, RH36, AT4G04316, AT5G47380, AT4G23490, AT5G64450,
AT5G41630, AT4G16790, AT1G65170, UMAMIT11, AT4G09420, AT1G73110, AT1G76610, AT2G38350, AT2G41150, AT5G10340, AT1G34315, AT5G65560, AT3G42580, RUS1, AT3G02080, AT3G20655, AT1G78450, AT1G36406, AT1G24110, AT4G32375, ACR7, DREB2A, AT5G51790, PRP39, AT3G28540,
AT2G40270, DUF6, AT4G06708, AT5G46710, AT3G42250, AT1G63835, AT1G24068, AT1G04210, AT1G76920, AT1G10340, cICDH, PP2-A14, PRMT11, AT5G35170, AT1G04830, HDS, AT1G72060, PIL5, AT5G56560, AT5G61100, AT5G42170, AT1G63855, AIG1, AT3G02650, CYCB1;3,
AT5G10350, AT3G44790, LpxD1, SRF7, GLTP3, AT3G05860, AT5G18900, AT1G67035, AT5G23989, AT3G44810, AT3G28160, PP2CA, KCS19, MSRB9, AT4G09587, MYB0, DRM2, MPK17, AT5G10010, AT4G04693, AT3G18282, AT1G19650, AT2G46550, NOV, AT5G21105,
BRL2, AT1G75280, AT5G54375, AT1G72640, NUDT10, CPISCA, TEM1, AT4G11350, AT5G44020, PIP3, STI, AT3G52060, CYP87A2, NPSN11, AT4G22820, AT5G46920, AT4G08160, BLH4, CYCA2;3, AT5G45950, BIR6, AT3G56570, AT3G15358, AT1G29030, CPN60A,
AT3G44935, AT3G16580, PAT1, AT3G13662, FYD, AT2G06910, AT2G16180, CLPB3, AT2G16690, AT2G25025, AT5G66053, AT5G62290, HSFA6B, AT3G30742, AT3G30380, AT5G02021, AT3G13280, AT2G07791, AT5G63350, TRM30, ERL2, AT3G14240, AT4G02550, AT3G30800, AT5G32022,
AT4G19050, AT4G09760, AT2G13300, AT1G20490, AT5G02530, PUM11, PnsB2, AT2G23148, RABA4C, AT5G63690, EMB3012, FAS2, TEJ, GXM3, PUX2, AT5G09840, AT3G29190, GAT1_2.1, LSH7, AT1G43320, AT3G22845, AT1G66890, YAB3, AT3G48830, AT1G16510,
AT3G59940, AT3G08505, ABA3, LETM2, MS5, AT4G27450, AT1G72070, AT5G56120, TLP9, AT5G04000, AT4G02950, AT3G43442, AT1G56530, FRA3, BUD2, AT1G48510, AT3G46260, AT5G20770, AT1G30200, AT2G17630, AT3G51075, iPGAM1, AT4G02370, SEC5B, AT5G03545,
AT3G21810, EXO70H5, AT4G20230, ATS1, AT2G46810, AT4G16430, PYL7, AT1G58055, ZW18, AT2G46930, TBL12, GLDH, PGI1, MIR169a, AT1G04470, AT5G09300, AT4G24290, AT1G02270, AT2G07100, COP1, AT3G49210, UMAMIT24, RALFL9, AT2G40116, AT1G42490,
AT2G27080, AT2G31141, AT2G12730, AT3G50625, AT5G25040, AT2G37130, AT1G11340, AT1G78890, AT5G36937, ATCSLA15, AT4G09150, MAPKKK14, AT5G19120, AT4G38980, AT4G23860, UNE7, emb1379, GDU5, AT4G36680, AT1G07210, ATS3, Phox1, AT1G79075, NHX5, AT5G29022,
NAM, HAB2, GA20OX3, AT4G06538, AT1G51480, SEP2, AT5G40810, LINC1, NCED2, AT4G14780, ATSAC1, AT3G27809, AT1G70030, NRPB1, LHCB4.1, AT2G31820, JAG, AT1G70430, AT4G28025, C/VIF1, AT1G06540, TINY2, AT5G52130, AT1G74580, NRT2.3,
AT4G38930, AT5G58840, SARD1, AT4G08262, AT2G41790, AT5G38300, AT3G26614, SKIP4, ACD6, CYCA3;1, LARP1a, AT5G61550, UGP3, AT5G02590, AT5G67050, GAD5, VPS24.1, PAB4, HVA22E, FY, AT2G39910, GLTP1, AT1G73400, MAP3KA, AT2G03934,
pde194, AT2G28680, PP2-A5, AFH14, ZEU1, DPE1, AT1G11200, AT1G78760, AT4G02930, AT2G23067, AT4G19190, AT3G01322, SRS, NET2B, AT2G05020, AT3G54130, AT5G54585, AT4G15010, DOF4.7, AT4G38810, AT2G40815, AT5G35320, TAF5, AT4G11950, AT1G59535,
TNO1, AT1G75360, WIP1, AT4G34555, AT4G02580, CLC-C, AT4G13790, AT3G27590, ABF4, AT5G03495, AT2G05610, MYA2, AT5G09345, AT1G72410, HDA9, NF-YC2, AT3G23960, AT3G09830, AT1G31935, AT5G15820, AT2G39630, MEE29, AT2G43500, AT5G59930, MYB79,
AT1G12423, AT5G42530, AT2G39750, AT1G06930, HAM3, ACL5, AT1G27270, AT4G33666, AT3G03670, AT2G13270, MST1, AT1G35146, ENODL16, SNRK2-8, AT4G22560, AT3G56140, AT1G53760, MEE31, AT4G29200, AT3G13882, AT4G19110, MIR823, AT4G03160, AT3G29660, TIP2,
PUM10, AT1G80720, DEX1, AT1G67930, ABCG42, AT1G29650, AT4G13010, QUA3, SNAP30, SCO3, SHW1, SKP1, AT1G42460, AT4G17140, AT5G37474, AT5G28463, SIM, NIC1, AT1G52560, PKS4, AAPT1, MAP70-2, AT-HSFA5, AT3G44425, ATRX,
AT1G31335, LBD13, AFP3, LARP1b, AT2G03860, AT2G32280, AT3G42714, RR12, AT2G11950, AT3G60965, NAC069, AT5G32053, LBD15, AT2G04300, AT3G25280, AT4G39040, AT5G49690, FUT10, AT1G66460, SAUR21, GATA14, TBL20, AT1G28815, AT3G42047, SUA,
AT3G58690, AT3G53965, NSP1, AT5G59650, RHA1A, EDE1, AT3G06750, UBC28, AT3G03270, ARL1, RPC14, AT2G23360, PSBTN, AT5G56061, AT4G06550, OEP16-1, AT2G13180, AGL89, AT5G29624, AT5G49525, AT2G11640, AT2G15270, AT3G58860, AT3G05160, AT5G15010,
AT4G36470, AT1G47910, AT3G28990, ARFC1, LIN2, AT5G02650, AT3G02490, AT5G26620, AT1G52050, PTAC12, AT1G24265, CSI1, AT4G22520, AT3G42190, CSLE1, AT1G79720, AT4G40030, AT5G27770, GA3OX3, AT1G38400, AT1G38430, AT5G34861, PUX5, ABS2, AT2G32020,
WAKL7, TOC159, UGE1, G6PD1, PK1B, AT4G07320, AT1G40083, AT2G21385, AT3G10840, IQD3, LBD4, AT3G58380, AT5G07430, KICP-02, AT2G25430, AT4G08593, AT5G24870, AT1G32660, VIN3, AT5G28916, AT1G78140, IP5PII, AT2G40995, AT5G47690, AT4G30993,
AT3G42806, AT1G51970, AT4G02715, AT1G53600, RKD4, AT1G18680, AT1G65130, LHY, AT2G47330, ASG1, AT3G26630, EXT3, AT5G37352, AT3G44070, AT3G21680, AT3G48640, BT2, AT1G33080, AT5G23235, AT4G01400, AT5G64850, APRR2, AT1G71760, AT4G13840, AT1G56470,
FIP2, CRK10, AT1G47830, YAK1, ATKDSA2, AT5G26800, CDKB2;2, AT3G47341, AT4G18660, AT2G32500, AT1G36010, AT5G26710, LGT5, HDK, AT1G70050, AT4G17505, AT2G21380, AT1G30830, AT2G06540, AT5G39245, AT4G33420, AT2G20350, AT4G37850, AT5G18320, HSPRO2,
AT2G20670, emb2734, RALFL4, AT3G17540, AT1G61970, AT5G61290, AT1G22010, AT4G05581, AT2G04063, GAUT9, AT1G09130, FBL17, AT1G67785, TCH4, AT5G07330, AT5G42560, AT4G04280, AT3G01750, AT3G50350, AT1G07870, AT4G02740, CYP89A3, DIP2, SUMM2, AT3G50720,
PAH1, HINT4, ECS1, GC6, CYP704B1, ETR1, DFL1, AT1G14930, AT3G45190, AT4G19950, AT1G71980, AT1G12870, AT3G42783, AT5G59360, AT4G16330, AT3G32465, UAH, KCS12, SCAMP3, AT5G64710, AHP2, AT2G06002, TRZ4, AT2G29500, AT4G11340,
CSLA01, AT5G27606, AT2G38730, MCM8, AST91, AT3G23085, CSLA02, AT3G33109, EIF4B2, AT1G67750, AT5G22170, CAMS1, LBD27, MIR167a, AT5G08670, AT3G11773, AT1G03710, LAZ5, AT5G08110, AT1G70900, AT3G56320, AT5G16200, AT1G68710, SCRL16, AT4G32380,
AT5G05965, AT1G59920, AT2G05270, AT1G10150, SWEETIE, AT4G04440, AT3G23160, AT2G19582, WES1, AT3G30630, CPK34, FOLB2, CLE11, CRS1, AT2G28280, AT4G08270, AT5G66330, EMB2788, AT3G45020, AT2G27830, EMB976, EDA40, AT3G62360, KUF1, NUDT17,
UMAMIT10, AT2G38710, ZFP1, AT4G14300, AT5G10980, AT1G52610, GATL2, AT2G22482, AT4G08691, IAA29, RL2, AT2G32310, AT3G60210, AT1G76380, AT2G34224, ARI4, CYP71B9, AT1G70944, AT1G63870, ABCG18, AT5G16350, AT1G33700, AT2G04150, RSL2, AT1G19620,
AT5G63640, AT1G06720, MYB104, AT2G14880, WRKY40, AT1G09230, CYP71A27, AT3G48420, AT5G17000, AT1G06700, AT5G21070, AT5G26775, AT3G31475, AT5G05435, RKD1, AT2G01250, SUT2, AT5G24810, AT4G33355, CER4, AT3G19970, GA20OX1, AT2G10240, FRO1, AHP5,
AT4G29103, AT4G14160, ACT8, AT2G10900, AT3G29636, AT2G24240, AT1G68360, ABR1, AT5G27760, MEE27, AT5G39670, AT3G20760, AT1G13530, ZAR1, AT3G26750, AT1G48870, PDIL2-3, GGT3, AT1G18950, AT3G46380, AT4G22020, PHT4;6, AFR, AT2G04290, AT2G47570,
AT3G43575, AT4G14358, AT3G42420, AT2G16680, AT4G27290, AT2G22660, SKS6, AT3G15240, AT3G17365, AT4G05632, AT4G05594, AT5G49140, AT5G28190, DREB1A, AT1G36300, AT1G27050, AT5G53775, AT1G75720, AT4G04221, XIK, NAC052, RSH1, AT5G47225, ROL5, AT3G47610,
AFB4, AT1G67250, AT5G25410, AT1G42170, sks3, MEE47, AT5G08400, AT3G13600, AT1G22630, AT4G34090, LOG7, AT1G12030, AT2G37530, AT4G02210, AT2G14570, AT5G27705, SP1L5, TUB8, GNL1, AT1G80380, AT1G23910, IAA30, UMAMIT34, TPS1, XLG3,
AT3G19800, AT5G53635, AT1G74250, AT1G36020, AT3G03230, AT1G21220, PAR2, AT5G18610, AT5G43930, AT1G56210, PSRP6, NUDT11, AT5G46500, E1 ALPHA, AT2G10602, AT4G39420, AT3G50320, AT1G53100, AT3G15040, AT1G03320, ACLA-3, bZIP42, AT4G05523, AT4G06612, FRO6,
BFT, AT1G64563, GSTU14, LCBK1, AT2G26200, PBC1, AT5G19090, AT5G23908, UBC27, PORB, AT5G43065, AT3G56080, SPA2, AT1G01670, AT4G28020, ROC1, AT3G26486, PMEI5, AT-IE, AT5G37476, ACX4, AT2G10980, AT3G30750, MYB109, AT3G26920,
CYP79F1, SGA2, AT5G53320, AT5G47360, AT5G25990, SDG29, CYP90D1, AT3G17400, AT2G40240, AT2G23690, AT3G45673, AT2G23910, AT4G31330, AT4G08090, AT3G26605, KCS15, AT3G29187, AT1G09170, AT1G65220, PDIL1-2, SEP1, RPL24, AT5G28056, RGF4, ABCF3,
AT3G13175, SNX1, TBL10, AT1G32700, AT1G22000, AT1G55160, AT5G38550, A/N-InvB, AT1G26680, AT4G23915, AT4G26255, ATE2F2, Erv1, AT4G35850, NIC2, AT5G44255, AT3G03870, CID9, AT5G37540, RAD52-1, AT2G09850, AT1G49475, AT3G17070, CDPK9, AT5G24210,
AT1G26796, PEX3-1, AT4G39700, AT4G15390, ACA10, AT2G40720, AT2G28540, pPLAIIIbeta, AT4G01490, AT4G01810, AT3G21010, AT2G03790, AT1G56423, AT1G14450, AT4G23635, AT3G43307, AT4G20310, CIP8, AT2G35170, AT5G56920, RABH1e, AT2G04031, AT5G20060, AT5G42620, AT2G01060,
AT3G06125, AT1G19000, AT2G44940, AT5G50130, AT1G55175, AT2G34585, AT3G42475, DCP1, SWI3B, AT1G35180, AT3G58020, AT4G37235, AT4G06551, APX5, AT3G45260, AT3G42203, AT3G21710, AT5G40590, AT1G29530, AT3G52390, THAS1, NPX1, AT5G63220, TPLATE, AT3G12775,
AT3G30690, AT2G35382, 2-Cys Prx B, AT5G28220, AT3G04525, SBE2.2, AT5G02860, AT3G16175, AT3G46080, MYB22, AT1G36095, PIT1, AT5G14280, AT4G07896, FUT4, HCAR, FNR2, AT4G08151, AT5G02280, XPL1, PSBR, HHP1, AT4G08530, AT1G20950, AT5G62910,
AT3G45560, AT4G30400, AT5G41494, AT2G12720, ALPHA-SNAP2, AT3G27870, AT5G19290, AT4G24070, PAT2, AT2G06180, AT1G57775, GATA12, AT4G13530, APO2, RARE1, AT5G66480, AT3G42320, AT3G03240, HAL3A, BGLU28, CDPK1, p24beta2, AT1G67300, ACHT4, AT1G32740,
AT2G01220, GCR1, AT2G01840, AT1G52530, TLP8, AT3G42553, ERF7, AT3G10035, AT1G21395, NUDT8, AT5G33428, HAP6, AT1G54680, AT2G06860, AT5G47229, AT3G09700, AT2G09830, AT1G49730, AT5G47700, AT3G01620, EIF2 GAMMA, AT5G06220, PAD3, AT3G49160, AT2G10610,
AT4G26220, AT4G06641, SHM2, AT3G06840, AT4G37440, AT1G22560, LURE1.6, MUG6, AT4G15260, AT4G25672, AT5G11850, AT5G21970, AT2G12470, AT3G42540, AT5G66960, RPL23AB, AT1G14890, AT5G47020, AT2G34610, PRA7, HOS1, AT5G34840, AT1G77145, SBP3, AT3G33201,
ADS2, AT5G40490, WNK7, AT4G11400, AT1G32385, CYP81D11, AT1G31490, AT4G13600, AT1G33475, AT1G42580, AT5G19060, AT3G33157, PRA1.G2, ABCB2, PP7, SCPL51, AT3G33166, AT2G19840, MEE14, AT1G62422, AT3G07550, AT4G03823, BSK2, AT2G33707, SSE1,
AT1G35990, AT2G25185, AT1G66000, AT1G29870, AT4G08455, AT5G43066, AT1G42350, AT5G40690, AT5G38285, GER3, AT5G35340, TET14, ORC3, AT4G02690, PAD2, AT2G07365, AT1G64490, AT4G31570, ABF2, AT4G00980, AT5G44680, PnsB3, AT5G64100, RPL10B, AT1G80970,
AT4G30640, GC4, AT5G18340, TRN1, AT1G05140, MES3, AT2G43880, ASP2, AT1G06210, WRKY39, LpxA, FAB1B, AT5G41760, AT1G30090, AT1G13720, AUR3, AT2G02650, ABCI20, AT5G54700, SDN2, BGAL4, CYP706A5, SRF6, AT3G43095, AT1G63060,
AT5G64685, AT5G37560, AT5G04550, AT5G22560, MIR391, AT1G70100, AT4G08351, HMA3, SAMTL, AT5G51105, AT4G08430, AT4G10110, AT3G46086, BMY3, RHA1B, AT5G27345, RALFL32, AT3G16280, AT2G05320, CYP79A2, AT1G27180, CSN6A, AT2G14200, SSP4, GLL22,
AT2G14400, GIK, AT5G61660, AT3G58140, AT4G09775, AT4G07454, PAP16, Fes1B, FBP, ORA47, AT3G30335, FIE, AT3G54450, AT2G19080, PRH75, DAC, TIM9, MUG4, AT2G10130, AT5G04670, AT3G62550, AT1G23037, TPR15, AT3G60340, AT1G27660,
AT1G70770, AT3G04390, AT2G03900, AT3G07030, AT4G30490, IQD26, FZF, AT1G22690, AT4G16640, AT3G22210, AT4G06632, AT4G04600, AT2G07212, FHL, AT1G36560, AT2G01440, SRS4, XBAT31, MIR169h, SPI, AT1G47940, AT1G12440, AT5G44170, LHW, AT5G46680,
AT3G32899, VTE1, AT1G67865, AT2G42100, AT3G25225, AT3G58060, RGD3, AT4G07666, AT3G29270, ICME-LIKE2, AT5G02660, CHX9, AT5G20800, AT1G33420, AT5G17380, AT3G59765, AT4G07521, AT1G67510, AT1G35590, AT3G15600, AT2G11820, AT1G15890, AT5G42280, AT5G39840, AT3G29330,
AT3G28270, AT3G26610, AT2G03910, AT5G50270, AT3G10310, AT5G38100, RecQl3, AT2G34185, ABCG30, AT3G48195, PI, MEF22, AT3G51930, NRPB4, TPR2, LEC1, UBP16, MIR399c, AT5G45200, AT5G42010, AT5G27410, RSZ21, AT3G03852, AT1G75960, SWEET3,
AT1G05205, AT3G30847, AT1G64380, AT1G74680, BIP1, ARR9, AT1G36992, AT1G09740, AT2G13170, AT4G04601, AT4G17720, HB40, AT1G49920, AT2G15810, AT1G27170, AT4G35750, AT1G22460, AT1G24330, AT3G07565, AT5G40900, AT1G17615, AT2G06904, AT4G36230, AT2G07290, AT4G06549,
MPK18, AT4G20006, AT2G38630, AT2G14843, DEK1, AT3G48550, AT1G36942, BAM4, AT4G23590, AT1G52930, AT3G07540, AT4G03113, AT1G34220, AT1G02080, SPL4, AT5G37442, AT2G25780, AT5G47400, AGO3, AT3G44640, AT1G48780, G2484-1, WIT1, AT1G61930, PRF5,
AT1G35242, AT2G33730, AT4G09430, AT4G26880, AT5G16730, AT4G08360, AT3G21210, AT3G26730, AAE12, AT5G55100, AT1G47740, MYB30, AT4G31880, PRX52, MUG7, PUM24, STY46, AT3G10986, AT4G24977, SUVH3, ALB3, TPS8, RAP2.9, WRKY67, AT2G42835,
DWF4, AT2G33300, AT1G51810, AT4G30990, GUT15, AT2G37070, ELF4-L4, AT2G14930, AT1G53410, AT5G50150, AT4G20820, AT3G43141, AT3G15570, PFK3, AT5G29720, AT5G14090, AT4G17910, AT5G54520, AT2G39320, HAT22, AMS, ABF1, AT3G44235, bZIP68, AT3G26010,
AT1G70570, AT3G61755, ALN, AT3G50751, RTFL12, AT1G63040, CRK27, ELI3-1, AT5G03180, AT1G74840, AT2G13700, AT5G44000, AT1G51530, AT2G45220, AT2G13150, PDK, AT2G21905, AT1G11860, WNK1, INV-E, AT5G04080, AT5G63040, AT1G63430, AT1G42852, AT5G53540,
OTP81, TBL7, AT3G42545, AT2G22335, AT3G60520, AT5G40660, AT5G06770, AT4G34760, AT2G16940, AT5G55290, AT4G09040, SMG7
